Transcription factor: IRX1 (iroquois homeobox 1)
Species: Homo sapiens
Database: ChEA3 tissue library, prostate
Content: genes co-expressed with the factor in samples of this tissue

Co-expressed genes (300):
PRSS42P, RP11-168A11.4, BFSP2, CHST13, GPBAR1, CR1L, FGFBP2, RP11-397E7.4, LINC02572, GP9, RTP5, S100Z, AC012358.4, NAT8B, CD244, RP11-115L11.1, UROC1, CD8B, RP11-177C12.1, COL6A4P2, NRROS, CFAP96, GYPE, BTLA, ANKDD1B,
PRSS44P, CD200R1, RPSAP70, ATP5MC1P3, RRH, RP11-40B20.1, CRHBP, RP11-379F4.1, XCL1, PRG4, ROPN1L, C1GALT1C1L, PROK2, RP11-420C9.1, RBMXP4, XCL2, GNLY, AC021106.1, SLC10A4, CTD-2012J19.2, RP11-555K12.1, RP11-1365D11.1, RP11-95I19.1, RP11-641C17.2, RP11-379B18.1,
SPINK2, STK32B, AL137860.1, BGLAP, MGARP, PRSS50, KLKB1, CD8B2, AC109829.2, CD1E, AADACP1, CTD-2325A15.3, P2RY12, POU5F1P6, ABTB1, CRYGS, PTH1R, DOK7, GPR171, PDCL3P4, RP11-434H6.2, DNASE1L3, UQCRBP3, VAX2, TNN,
RP11-231E6.3, GZMK, RP11-731D1.3, AC019050.1, CLXN, CIB4, DKK2, HNRNPKP5, SPINK8, RNF175, RXRG, RBP2, PIN1P1, CYTL1, RP11-101B14.1, AC110615.1, GUSBP4, SHOX2, IGHVII-44-3, MTND4LP9, RASL11B, GAPT, FAM86MP, AC008074.5, AC016753.1,
CNBD1, RP11-1E1.2, MARCHF11, DPT, PITX2, ZIC4, CX3CR1, CIDEC, ZBTB12BP, RP4-612B18.3, RP11-432M8.18, AC090958.1, RP11-543B16.1, FCGR3B, RP11-573D15.1, ZAP70, EN1, TIMM8AP1, GZMA, ZSWIM5P3, ABCG2, KRT18P34, CH17-13I23.3, PKLR, RP11-1134I14.2,
CSN1S1, AC098831.4, AC009948.7, GAPDHP25, RP11-149P14.1, RP11-442P12.2, CFAP90, RP11-12L8.2, RPS3AP6, RP11-588F10.1, CRYGD, RPL31P15, RCC2P8, SALL4P1, RP11-85D18.1, RTP1, RETNLB, LRRC70, SNRPGP9, C4orf51, GGT8P, RP11-84O12.2, HMGB1P30, RPS12P5, RP11-811I15.1,
RP4-798A17.5, TAS2R1, ALK, EEF1A1P25, C6, CHRNA9, RRM2P2, PABPC1P8, RP11-974F13.1, ZNF847P, IGSF10, P2RY13, CD86, RP11-299J3.6, PRAMEF7, ITGA10, RP3-469D22.1, RP11-673E1.3, HMGB1P3, AC108925.1, DRC1, CD207, RPS3AP5, AC066615.1, CLDN14,
NRADDP, DOK1, NCF2, AC018892.9, MPRIPP1, RP11-478C1.8, TIGIT, RP4-725K1.1, CXCR1, SLC22A16, OR2W3, RP11-641C17.4, CHRNB3, PF4, FAM197Y7, AC068134.10, ASPRV1, TRPC3, CFAP184, MSTN, NDUFB4P6, CTD-2124B8.2, CD8A, MKRN2OS, HYAL1,
CXCR2, AC125238.3, PRAMEF34P, P2RY14, BNIP3P41, NR1I2, NOL8P1, KLHDC8A, RP1-223H12.5, CDK4P1, TACR1, ANKRD18DP, ZBTB49, CHI3L1, C4orf50, RP11-472B18.1, RP11-114H7.1, OR7E46P, RP11-480I12.2, KRT8P44, S100A13, ABCG5, CAPSL, UBE2CP3, CACNG2,
AC093162.5, MAL, PSMC1P5, FTOP1, IL18RAP, ACKR4, FAHD2CP, NMNAT3, GJC2, OXER1, RP11-111H13.1, RP11-365F18.3, SPSB4, RP11-466G12.3, AC004453.8, OR2M1P, RP11-723O4.6, PJVK, TIMP4, GYPC, SMIM43, AC096921.2, FABP5P3, TRIM64B, AL513523.1,
AL513523.2, POMC, RP11-348H3.2, TLR1, ANKRD53, MYBPH, SGO1P1, SEMA5B, CLEC3B, BTC, RPL15P3, FAM78B, NLRC4, HMGB1P31, IGKV2D-28, MFSD2B, RP11-175B9.3, RAB43P1, AL450992.6, BST1, XAGE5, CRYBA2, SLC9C2, CLEC4F, ARHGAP30,
FASLG, SPATA12, DDX11L2, INKA1, GLRB, PIGZ, PRAMEF8, CXCR2P1, EPHB1, MED28P3, STIMATE-MUSTN1, SLC23A3, EEF1B2P3, CCR3, ABLIM2, RPL5P8, ARHGAP25, RPL7P32, BBS12, RFX8, MTND5P25, TBC1D19, SNTG2, CD180, LRRC66
